GO term: Bcl3/NF-kappaB2 complex
Species: Gallus gallus
Database: Gene Ontology annotations
Description: A protein complex containing one Bcl protein and one or more copies of NF-kappaB2; formation of complexes of different stoichiometry depends on the Bcl3:NF-kappaB2 ratio, and allow Bcl3 to exert different regulatory effects on NF-kappaB2-dependent transcription.
Identifier: GO:0033257
Synonyms: Bcl3-p52 complex
Parent terms: is a I-kappaB/NF-kappaB complex
Aspect: cellular component
Evidence codes: IEA electronic annotation

Genes annotated directly (1):
- NFKB2 (nuclear factor kappa B subunit 2): part of, IEA
